# peptide hormone processing

Organism: Caenorhabditis elegans
Source: Gene Ontology annotations
Aspect: biological process
Evidence codes: IBA biological aspect of ancestor; IEA electronic annotation

The generation of a mature peptide hormone by posttranslational processing of a prohormone.

Genes annotated directly (2):
- egl-3 (Neuroendocrine convertase 2): involved in, IBA; IEA
- kpc-1 (Furin-like protease kpc-1): involved in, IBA

Identifier: GO:0016486
Parent terms: is a hormone metabolic process; is a signaling receptor ligand precursor processing
Child terms with annotated genes: insulin processing (2)
